Organism: Mus musculus
Source: miEAA, SM2miR mature

microRNAs (3):
- mmu-miR-208a-3p
- mmu-miR-133a-3p
- mmu-miR-1a-3p

microRNA set: Sulfonyl-hydrazone-1 (SHZ)
